Organism: Gallus gallus
Source: Gene Ontology annotations
Aspect: biological process
Evidence codes: IEA electronic annotation; ISS sequence or structural similarity

Genes annotated directly (1):
- SIX3 (SIX homeobox 3): involved in, IEA; ISS

GO term: optic vesicle morphogenesis
The developmental process pertaining to the formation and shaping of the optic vesicle. This process begins with the specific processes that contribute to the appearance of the vesicle and ends when the vesicle has evaginated. The optic vesicle is the evagination of neurectoderm that precedes formation of the optic cup.
Identifier: GO:0003404
Parent terms: is a embryonic morphogenesis; is a tissue morphogenesis; part of embryonic camera-type eye morphogenesis
